GO term: tRNA-4-demethylwyosine synthase activity
Species: Sus scrofa
Database: Gene Ontology annotations
Description: Catalysis of the reaction: pyruvate + S-adenosyl-L-methionine + N1-methylguanine37 in tRNAPhe = L-methionine + 5'-deoxyadenosine + carbon dioxide + H2O + 4-demethylwyosine37 in tRNAPhe.
Identifier: GO:0102521
Parent terms: is a oxo-acid-lyase activity; is a catalytic activity, acting on a tRNA
Aspect: molecular function
Evidence codes: IEA electronic annotation

Genes annotated directly (1):
- CALN1 (calneuron 1): enables, IEA
